Structure: B cell
Species: Caenorhabditis elegans
Database: WormBase anatomy annotations
Description: Rectal cell, postembryonic blast cell in male
Identifier: WBbt:0003825
Parent terms: is a blast cell; is a rectal epithelial cell

Genes expressed here (25):
- peb-1 (FLYWCH-type zinc finger-containing protein peb-1): WBPaper00024643
- cdh-3 (Cadherin-3): WBPaper00003719 | enriched, WBPaper00065841
- hst-3.1 (Sulfotransferase domain-containing protein): WBPaper00041895 | enriched, WBPaper00061340
- pezo-1 (Piezo-type mechanosensitive ion channel component 1): WBPaper00062438
- egl-5 (Homeobox protein egl-5): WBPaper00001767; WBPaper00003426 | enriched, WBPaper00061340; WBPaper00065841
- pak-1 (Serine/threonine-protein kinase pak-1): WBPaper00003060
- dmd-3 (Doublesex- and mab-3-related transcription factor dmd-3): WBPaper00031953
- ref-2 (Zinc finger transcription factor ref-2): WBPaper00005355; WBPaper00033076 | enriched, WBPaper00061340
- sox-2 (HMG box domain-containing protein;Transcription factor sox-2): WBPaper00047042 | enriched, WBPaper00061340
- inx-5 (Innexin-5): WBPaper00034741
- sem-4 (Spalt-like protein sem-4): WBPaper00004300; WBPaper00031556
- mig-5 (Segment polarity protein dishevelled homolog mig-5): WBPaper00027345
- mom-2 (Protein mom-2): WBPaper00045644 | enriched, WBPaper00061340
- cat-4 (GTP cyclohydrolase 1): uncertain, WBPaper00046585
- dpy-23 (AP-2 complex subunit mu): WBPaper00031356
- lin-44 (Abnormal cell lineage protein 44): WBPaper00038522 | enriched, WBPaper00061340; WBPaper00065841
- srx-4 (G-protein coupled receptors family 1 profile domain-containing protein): WBPaper00053510
- egl-26 (Egg-laying defective protein 26): WBPaper00005103
- egl-20 (Protein Wnt): WBPaper00003818; WBPaper00031356; WBPaper00038522; 1 more | enriched, WBPaper00061340; WBPaper00065841
- ceh-6 (Homeobox protein ceh-6): WBPaper00004617 | enriched, WBPaper00061340; WBPaper00065841
- lin-17 (Frizzled-4): WBPaper00002543; WBPaper00027345
- nhr-67 (Nuclear hormone receptor family member nhr-67): WBPaper00035106
- pnc-1 (nicotinamidase): WBPaper00045161
- lin-29 (C2H2-type domain-containing protein;Zinc finger transcription factor lin-29): WBPaper00002521
- mab-9 (T-box protein 12): WBPaper00003958 | enriched, WBPaper00061340

Genes expressed here: enriched, WBPaper00061340 (756):
fln-2, bcs-1, ZK1067.3, sqr-1, F44E5.5, H01M10.1, T23F11.4, fis-2, gly-20, C01G6.2, F58D2.3, aph-1, ZK402.3, xpf-1, T02B11.6, herc-1, slrp-1, mlt-9, K03H9.3, C34F6.10, C38H2.3, ptr-10, C01G6.3, fcmt-1, aip-1,
lips-7, rga-2, Y41D4A.6, adm-4, dnj-14, tag-322, F18E9.1, wrm-1, elo-9, hpo-36, ZC250.2, R05D3.9, H10D18.1, F36H9.7, noah-2, cuti-1, Y48A6C.4, T08B2.4, hlh-16, pph-1, mam-2, nlp-70, ama-1, F49H12.3, F38B6.6,
fbxb-95, T28C6.11, ptr-20, Y53C12A.3, srb-15, scrm-1, elf-1, gst-16, T16H12.3, Y65B4BL.6, pot-3, nex-2, fmo-4, Y113G7B.11, eakr-1, mig-22, T19A6.1, ddr-2, C10B5.3, unc-6, T19B4.5, ZK909.3, kin-2, acs-12, M03F4.6,
hhat-2, mlh-1, C06E7.4, atg-5, mam-4, T16G12.4, clc-7, F54C9.14, ZC513.2, Y40B10A.9, dagl-2, smrn-1, ZK154.6, F53F1.4, wve-1, dhs-27, abu-13, mlt-11, cut-2, F32B5.1, K07C5.2, daf-6, F44B9.8, cutl-28, ntl-2.2,
C49H3.16, mam-5, K10B4.3, trpl-5, ZK632.2, afmd-2, H23N18.6, gmap-2, gtnt-49, T05A7.1, cyk-1, lon-8, idpp-12, F46C5.6, C17G1.5, kmo-1, mlt-8, R09H10.6, smp-1, F02C12.3, ltd-1, blmp-1, Y17D7C.6, F53E4.1, aptf-1,
W06A11.1, M88.4, Y46G5A.34, F52D2.6, K10C8.4, sir-2.2, perm-5, T04D3.1, smg-9, F29G6.1, F25B3.5, mtp-18, tpra-1, simr-1, cdc-25.1, C25F9.11, grl-5, fbxb-91, T20G5.8, T27A1.2, C05D9.9, col-145, C04E7.3, T24A6.1, T02H6.5,
taf-7.1, R07E5.4, cal-4, pal-1, F10G2.4, C46H3.2, E01G4.6, Y52B11A.20, M106.3, C25H3.17, fbxa-51, gop-1, dep-1, C09E9.1, F10E9.11, Y56A3A.22, wht-7, ceh-99, mlcd-1, cmtr-1, gpn-1, R12E2.14, F07G6.8, lsm-1, exc-12,
hlh-13, ttyh-1, K05B2.4, tag-275, R12E2.7, metl-9, ZK675.4, nepr-1, M01B2.10, str-27, C18D4.6, hhat-1, F46E10.2, nhr-44, dbd-8, C10A4.4, Y32B12B.4, ceh-27, lgc-21, nhr-228, C27D6.1, bus-5, Y14H12B.1, Y37A1A.4, ZK524.4,
pid-2, ads-1, Y49F6B.2, F58E6.11, lgc-27, skpo-2, F33A8.7, paqr-3, ent-6, lpr-1, mab-7, F56A8.9, F36H5.13, K03B4.1, F19B6.1, C38D9.8, fbxa-41, C32B5.7, vps-15, bed-3, unc-23, nssp-70, C43H6.4, lpr-4, vha-5,
cept-1, tmed-12, F49C5.10, ZK177.1, grl-16, wrt-5, cyp-23A1, F38A6.4, ida-1, atn-1, spi-1, gon-2, col-143, flp-11, ZK816.1, grl-7, ZK512.1, nssp-35, T03F1.11, glr-6, sas-4, pqn-83, mig-14, lev-10, F43C11.11,
C44B7.11, R05G6.1, let-413, C54D10.10, Y79H2A.2, W09G3.8, dbd-7, T10B5.10, B0222.15, marc-4, R107.5, Y50E8A.5, sqv-5, exc-6, polg-1, max-1, R13H4.2, W09D6.5, nfya-2, T06A4.3, Y37H9A.5, F18A11.5, F14F7.7, gpa-15, tol-1,
add-1, F25H9.2, Y41E3.7, mcm-4, nas-13, Y116A8B.1, agmo-1, efn-4, nhr-25, acbp-3, str-138, grl-14, ufm-1, tps-1, hrde-4, T26A8.4, unc-47, osm-7, Y43F8B.2, Y55F3AM.13, irx-1, T05A12.4, soc-1, ins-34, kcc-2,
fbxb-115, best-7, T26E4.9, polh-1, flr-1, Y38H6C.16, T19B10.5, jtr-1, dbd-13, nssp-89, F37B12.1, fkb-7, C33H5.13, C26C6.4, R02E4.3, K02G10.5, C38D4.7, D2023.4, cpt-6, R05D7.7, cutl-3, T04G9.4, R10H10.7, exo-1, irld-13,
T18D3.1, F49E2.2, cpn-4, nurf-1, Y65A5A.1, kbp-5, Y18H1A.2, T28D9.4, lips-3, wac-1.1, B0001.4, F57F5.3, dre-1, fhod-1, W04C9.4, ttr-3, C32B5.18, T10F2.2, F32A11.1, H10E21.4, grl-11, end-3, ZK154.5, ncx-3, C54E4.12,
Y97E10AR.6, nhr-91, gmeb-1, tfbm-1, Y57A10A.8, ZK899.1, R186.8, fbxb-6, mans-2, F31B9.2, F33G12.3, F54H12.5, B0511.11, F08D12.2, F28F9.2, snrp-27, prmt-7, upp-1, fbxa-80, col-131, Y37A1B.7, nsy-4, hrpu-1, rgl-1, T03F6.4,
spp-13, T10E9.8, ptl-1, vha-19, acs-20, fbxb-101, B0034.4, B0244.16, C45G9.6, Y7A5A.6, fbxb-56, sipa-1, T22C1.11, F22H10.3, K11C4.2, F27D4.7, grl-1, F08G12.3, D1081.6, znf-474, nspb-11, acs-3, Y38F1A.8, K08E5.5, igcm-3,
glr-4, skr-7, pdxk-1, F41D9.2, clec-197, clec-266, casy-1, Y48E1C.2, R119.5, C34C12.6, sec-23, pqn-67, T22C8.4, F41C3.7, Y6D1A.1, W01D2.3, ZC412.10, vet-2, K06A1.2, C14B4.2, K01A2.5, grl-17, vps-50, F25B3.4, K03A11.1,
H12D21.10, K06G5.3, sdz-9, cutl-16, F41C3.8, C18H7.11, ZK180.5, pqn-51, enu-3.2, grl-20, ham-2, cnnm-3, cutl-18, C13B4.1, Y64G10A.7, C18E3.1, ceeh-2, lin-1, T05A12.3, nlp-3, hum-5, Y49A3A.3, dut-1, F36H1.3, nlp-48,
clc-5, svop-1, timm-23, sulp-2, cysl-1, slc-17.5, hpo-9, T04C12.8, txdc-12.1, srd-74, C44C10.9, F13A2.4, Y52B11A.12, dmd-7, ceh-89, T17H7.7, Y62E10A.19, C03B1.7, spe-29, eif-3.D, Y38H6C.20, ret-1, W08A12.3, tam-1, col-10,
lin-48, T05F1.9, wht-6, ZK380.5, aprt-1, ndx-3, C31H5.5, cth-2, crp-1, abhd-3.1, seld-1, Y57A10C.9, T19C3.2, cog-1, abch-1, B0454.6, fkb-3, ttr-34, Y39E4B.5, ZK180.6, npr-10, C34B2.11, F22F4.9, fbxb-99, C24F3.2,
F54F12.2, cyd-1, dhs-14, set-15, F14F9.5, W03C9.6, ctdh-1, F46G11.6, F36A2.9, col-86, C50F7.3, H41C03.1, sng-1, fbxb-66, C30F8.3, sdz-24, nhr-71, acdh-6, cdh-5, ZK512.4, pas-3, exc-1, K02B7.3, C24H12.18, pbs-7,
F38A1.9, K09C8.2, grl-10, F36G3.1, aldo-1, spr-1, ZK616.1, ilys-4, F25G6.1, ifa-4, moe-3, tsct-2, Y53F4B.27, fbxb-77, K09F6.13, C16C4.17, ifbp-1, T19D12.6, ins-30, T04F8.9, F32A7.8, C52G5.2, C39D10.8, B0310.6, dyf-4,
smc-6, K08E4.3, lab-2, K02E7.7, T10C6.7, F53F4.4, npp-23, C50F2.2, F10G8.8, M176.5, F59D12.2, mam-1, F35H10.10, hsp-16.48, R03G5.6, zipt-1, ula-1, F20G2.3, cutl-9, M163.9, C56G2.4, C29E4.15, D2092.8, serr-1, T01C8.2,
hog-1, sym-2, gmap-3, Y57G11A.4, F21A9.1, spia-1, sds-22, cfim-1, fbxa-43, akir-1, osm-8, cpn-1, frm-5.1, T28D9.1, C30H6.5, magu-2, F13B9.2, sru-45, T01D1.4, parn-2, age-1, F28H6.4, T15D6.11, W09D6.1, F41E6.12,
C13A2.12, col-168, pgap-1, Y71A12B.15, mboa-3, coq-4, glb-5, F37F2.2, nmgp-1, col-177, W02H3.3, pho-11, col-146, nssp-51, frm-4, T02G6.5, cutl-29, nssp-57, gos-28, H01M10.2, rpc-25, ZK930.4, C07E3.10, nlp-67, vps-36,
bus-24, sax-1, fbxc-23, C50D2.2, cyp-35A2, T05C12.8, ztf-28, W04A4.2, lpr-5, tsp-10, ell-1, sir-2.4, lim-8, B0228.1, C01G10.9, R05G6.10, pgal-1, lin-26, M110.8, F43C11.10, caap-1, B0403.5, T23E1.1, C51E3.10, pzls-1,
C34B4.2, Y32G9B.1, F30F8.9, gipc-2, F18E9.4, C16B8.4, cul-3, F35G2.1, col-89, T12C9.7, C01H6.4, col-172, mboa-1, pdk-1, apc-2, pycr-4, nhr-35, meic-1, W09G3.1, C56C10.9, ZK546.5, F48C1.6, Y54E2A.4, lin-24, rtcb-1,
F32D8.7, cah-1, cyk-3, C03B8.2, F11D5.1, K10C3.5, F36G3.2, nth-1, bath-10, cyy-1, clec-74, nlp-24, wip-1, F36H12.17, apx-1, F16F9.4, C23F12.3, Y57G11C.38, col-111, atf-8, aars-2, gtl-2, F56D3.1, T16G1.2, nlp-12,
unc-79, agl-1, F21D9.11, hsp-16.41, lec-2, ncr-1, eva-1, B0041.11, col-19, M7.12, T09B9.5, F42A10.9, dcaf-1, dbd-6, tag-340, ptc-3, W09G12.10, mlt-7, lbp-9, K04G2.9, F36H5.4, T25B9.3, C01F6.14, C24H11.5, slc-17.1,
F54D12.9, Y55F3BL.4, T04G9.7, F59F5.7, osta-2, F02D8.4, C16D9.6, Y75B8A.31, C09G1.4, klp-12, col-130, T06E6.10, C26B9.3, col-12, ubc-26, dph-2, cfim-2, DC2.5, F55D12.2, unc-10, pas-4, mtm-6, cutl-10, npr-1, cpg-20,
T04C12.11, bar-1, K09H11.4, ZK721.3, Y47D3B.3, F43D2.6

Genes expressed here: enriched, WBPaper00061340; WBPaper00065841 (63):
abcx-1 amdh-1 B0034.1 best-17 brp-1 C01C10.2 C02F5.14 C09F5.1 C18D11.1 cdh-9 che-14 col-118 col-125 col-155 col-166 col-34 cut-4 cyp-13A2 cyp-42A1 D2030.12 dbd-15 epic-1 F13D11.4 F14F9.8 F17H10.2
F21A3.3 F21G4.1 F28H7.8 F41C3.11 F44E2.4 F46C3.6 F47E1.2 F53B3.6 gpx-5 H13N06.2 inx-12 inx-13 K09H9.8 klf-3 let-805 lin-46 lon-1 mua-3 mua-6 mup-4 nas-30 oac-46 ptr-11 ptr-6 qua-1
scav-2 skpo-3 spig-16 T08B1.4 T19A5.3 ttr-20 uroc-1 vab-23 W03F9.11 Y22D7AL.6 Y46H3A.4 Y57G11C.31 Y71G12B.25

Genes expressed here: enriched, WBPaper00065841 (131):
AC3.5 acp-6 adt-2 adt-3 B0222.5 B0361.9 B0410.3 best-1 best-14 best-24 C01A2.2 C04F12.16 C11E4.7 C14B9.3 C16B8.3 C18D11.6 C23H4.8 C27A7.5 C30F12.5 C39E9.7 C39E9.8 C50F4.8 C54E10.11 cest-24 clec-1
cnc-1 cnc-10 cnc-8 col-13 col-150 col-3 crim-1 cutl-20 cysl-3 D2023.1 dbd-17 dbd-19 dcar-1 dex-1 dhs-5 dpy-6 E04F6.8 epic-2 epic-3 F13B6.1 F13D12.3 F33D11.16 F35C11.6 F37C4.6 F43G6.4
F44A2.3 F44F4.3 F45D3.4 F45E4.5 F47B10.5 F53A9.6 F53A9.7 F53A9.8 F53B3.5 F53H4.3 F55B11.4 F55H12.4 F59E11.6 F59E11.7 fasn-1 fbn-1 grdn-1 grl-4 haly-1 ham-1 ifa-1 ifb-1 irld-6 itr-1 K09H9.5
K11G9.5 lec-6 lec-8 lrp-1 nlp-27 nlp-28 nlp-29 nlp-34 noah-1 nspg-1 oac-29 pah-1 pana-1 pat-12 pept-2 pept-3 pqn-37 ptr-14 ptr-18 ptr-23 ptr-3 ptr-8 pugs-11 rhy-1 slc-17.9
sma-1 spig-17 spin-1 srlf-1 sta-2 T01D3.3 T14A8.2 T25G12.11 T25G12.3 twk-1 twk-22 twk-47 tyr-6 Y105C5A.8 Y106G6E.1 Y106G6E.3 Y15E3A.4 Y37A1A.3 Y43C5A.3 Y47D7A.11 Y4C6B.2 Y55B1BL.1 Y58A7A.2 Y59E9AL.4 Y73B6BL.44
Y7A9A.79 zipt-2.2 ZK353.2 ZK795.6 ZK84.1 ZK930.2
